DrugBank Drug Targets
Organism: Homo sapiens
Source: Harmonizome
Sets of proteins targeted by drugs by manual literature curation

## Etorphine
An alcohol that has formula C25H33NO4. (Chemical Entities of Biological Interest Ontology, CHEBI_4912)
Genes: OPRD1, OPRK1, OPRL1, OPRM1, POMC, TRIM13

## 3,5-Dinitrocatechol
Genes: COMT

## Methylprednisolone
Genes: NR3C1

## CCX915
Genes: CCR2

## Efavirenz
Genes: CYP1A2, CYP2B6, CYP2C19, CYP2C9

## CYC116
Genes: AURKA, KDR

## Bopindolol
Genes: ADRB1, ADRB2, ADRB3, HTR1A, HTR1B

## Hydroxyacetic Acid
A 2-hydroxy monocarboxylic acid that is acetic acid where the methyl group has been hydroxylated. (Chemical Entities of Biological Interest Ontology, CHEBI_17497)
Genes: G6PD

## Eculizumab
Genes: C5

## Balanol Analog 1
Genes: PRKACA

## Sulfanilamide
A sulfonamide in which the sulfamoyl functional group is attached to aniline at the 4-position. (Chemical Entities of Biological Interest Ontology, CHEBI_45373)
Genes: CYP2C19, CYP2C9, CYP2D6, CYP2E1, CYP3A4

## Phendimetrazine
Genes: ADRA1A, ADRA1B, SLC6A2

## Norvaline
An alpha-amino acid that is valeric acid which is substituted at position 2 by an amino group. (Chemical Entities of Biological Interest Ontology, CHEBI_19475)
Genes: GATM, OTC

## Ranitidine
A member of the class of furans used to treat peptic ulcer disease (PUD) and gastroesophageal reflux disease. (Chemical Entities of Biological Interest Ontology, CHEBI_8776)
Genes: CYP3A5, HRH2, SLC22A1, SLC22A8

## Carfilzomib
Genes: PSMB1, PSMB10, PSMB2, PSMB5, PSMB8, PSMB9

## CRA_10991
Genes: PRSS1

## Hydrocortamate
A glycinyl ester that has formula C27H41NO6. (Chemical Entities of Biological Interest Ontology, CHEBI_50851)
Genes: NR3C1

## (16ALPHA,17ALPHA)-ESTRA-1,3,5(10)-TRIENE-3,16,17-TRIOL
Genes: ESR2, NCOA5

## CRA_8696
Genes: F2, PLAU, PRSS1

## 4-[3-(dibenzylamino)phenyl]-2,4-dioxobutanoic acid
Genes: PTPN1

## Erythrityl Tetranitrate
Genes: NPR1, NPR2

## Vinorelbine
A vinca alkaloid with a norvinblastine skeleton. (Chemical Entities of Biological Interest Ontology, CHEBI_480999)
Genes: ABCB1, CYP2D6, CYP3A4, TUBB

## Brentuximab vedotin
Genes: TNFRSF8

## [N-(3-DIBENZYLCARBAMOYL-OXIRANECARBONYL)-HYDRAZINO]-ACETIC ACID
Genes: CASP3

## 5-hydroxyvaleric acid
Genes: ALAD

## 1,4-Dideoxy-O2-Sulfo-Glucuronic Acid
Genes: ANXA5, FGF2

## Ospemifene
An organochlorine compound that is a selective estrogen receptor modulator; used for treatment of dyspareunia. (Chemical Entities of Biological Interest Ontology, CHEBI_73275)
Genes: CYP2B6, ESR1

## WAY-151693
Genes: MMP13

## S,S'-(1,3-Phenylene-Bis(1,2-Ethanediyl))Bis-Isothiourea
Genes: NOS3

## M0002
Genes: AVPR2

